Organism: Homo sapiens
Source: DisGeNET, all sources
Class: Finding

Score 0.1 to 0.3 (7):
FLNA, MUSK, MYOD1, NUP88, RAPSN, CLMP, DOK7

Disease: Intestinal hypoplasia
UMLS: C4021640
